# Childhood-onset motor and cognitive regression syndrome with extrapyramidal movement disorder

Organism: Homo sapiens
Source: Orphanet rare diseases and associated genes

A rare genetic neurodegenerative disease characterized by childhood onset of slowly progressive motor and cognitive regression, resulting in intellectual disability and loss of language and ambulation, associated with the appearance of dystonia, parkinsonism, chorea, or rigidity. Ataxia, dysarthria, and seizures have also been reported. Head circumference percentiles may decline over time. Brain imaging shows progressive cerebral and cerebellar atrophy, in some patients also thinning of the corpus callosum.

Associated genes (1):
- UBTF (upstream binding transcription factor): disease-causing germline mutation(s) (gain of function), PMID:28777933

Identifier: ORPHA:500180
Parent terms: is a Genetic neurodegenerative disease; is a Miscellaneous movement disorder due to genetic neurodegenerative disease; is a Rare syndromic intellectual disability without multiple congenital anomalies/dysmorphic syndrome; is a Miscellaneous movement disorder due to neurodegenerative disease; is a Rare neurodegenerative disease
